Gene-disease associations from all sources, text mining included, DisGeNET
Organism: Homo sapiens
Each line gives the genes, then the name.

CCT6A, HTR3A, MMP2 -> Complete paraplegia
SMUG1, DSG4 -> Complete right bundle branch block
SLCO6A1, GSTK1 -> Complete spermatogenic arrest
NR0B1, GK, IL1RAPL1 -> Complex Glycerol Kinase Deficiency
ARID1A, HAND2 -> Complex atypical endometrial hyperplasia
ERF, MAPK3 -> Complex craniosynostosis
ACE -> Complex regional pain syndrome I, unspecified
CRP, F2, TIMP4, CARTPT, HAMP -> Complicated appendicitis
EDN1 -> Complicated atherosclerosis
MAP6 -> Complicated intra-abdominal infection
SMUG1 -> Complicated pyelonephritis
SLC9A6 -> Complicated skin and skin structure infection
CYP1A2, HABP2, PIP -> Complicated urinary tract infection
ALK, BRAF -> Compound nevus of skin
CD6, CSF2, LAMC2, ARSB, CD38 -> Compression of umbilical cord
CDH2 -> Compulsive Personality Disorder
CSH1, CSH2, ERCC6 -> Compulsive sexual behaviour
CLN3, DES, TSFM -> Concentric hypertrophic cardiomyopathy
CSF2, LAMC2, S100A8, ADAM33 -> Concha bullosa
GABRA2 -> Conduct disorder, childhood-onset type
APRT, MFAP1, PRKAG2 -> Conduction system abnormalities
GJB2, TFAP2A, EFTUD2, ANKRD11 -> Conductive hearing loss, bilateral
MKI67, MIB1 -> Condyloma acuminata of vulva
IFNA2, TP53 -> Condyloma anal
CDKN2A, TP53, H3P10 -> Condylomatous carcinoma
KCNV2, ERG, MFRP -> Cone dystrophy with supernormal rod response
CNNM4 -> Cone rod dystrophy amelogenesis imperfecta
RAX2 -> Cone-Rod Dystrophy 11
RPGRIP1 -> Cone-Rod Dystrophy 13
PITPNM3, PTK2B, GUCY2D -> Cone-Rod Dystrophy 5
IHH -> Cone-shaped capital femoral epiphysis
BGN -> Cone-shaped distal radial epiphysis
BGN -> Cone-shaped epiphyses fused within their metaphyses
EVC, EVC2 -> Cone-shaped epiphyses of phalanges 2 to 5
TRPS1, GDF5 -> Cone-shaped epiphyses of the middle phalanges of the hand
TRPS1 -> Cone-shaped epiphyses of the proximal phalanges of the hand
IHH -> Cone-shaped epiphysis of the 1st metacarpal
BGN, GPX4, IHH -> Cone-shaped metacarpal epiphyses
HTRA1 -> Confluent drusen
VWF, F8, PRB2, IFNL4 -> Congenital Bleeding Disorder
